Gene list: T04C9.1
Species: Caenorhabditis elegans
Database: WormEnrichr library PPI Hubs BioGRID 2018
Set type: interaction partners of the named gene

Genes (22):
F09C8.2, abu-11, mpst-5, hum-10, rde-4, sop-3, fkh-8, hpo-34, M57.1, F08F8.9, figl-1, ehs-1, ifb-1, ztf-2, F23C8.8, C09G1.4, vab-3, nhr-114, toe-2, F23H11.4, T02H6.5, zfp-3
